Seizures
Homo sapiens, DisGeNET, curated associations

UMLS: C0036572
Class: Sign or Symptom

Associated genes (218):
- SLC2A1: score 0.70; CTD, GENOMICS_ENGLAND; 4 papers
- TBCD: score 0.61; CTD, GENOMICS_ENGLAND; 2 papers
- GAMT: score 0.60; CTD, GENOMICS_ENGLAND; 2 papers
- APP: score 0.50; GENOMICS_ENGLAND; 1 papers
- BDNF: score 0.50; CTD; 3 papers
- KCNQ2: score 0.50; CTD; 1 papers
- LETM1: score 0.50; CTD; 1 papers
- MECP2: score 0.50; CTD; 1 papers
- CDKL5: score 0.50; CTD; 1 papers
- TSC1: score 0.50; CTD; 1 papers
- TSC2: score 0.50; CTD; 2 papers
- GFAP: score 0.46; GENOMICS_ENGLAND; 1 papers
- ALPL: score 0.45; CTD; 2 papers
- FOXG1: score 0.45; CTD; 1 papers
- CHRNA4: score 0.44; CTD; 2 papers
- CHRNA7: score 0.44; CTD; 5 papers
- IDH2: score 0.44; CTD; 1 papers
- MTHFR (methylenetetrahydrofolate reductase): score 0.44; GENOMICS_ENGLAND; 1 papers
- HCN1 (hyperpolarization activated cyclic nucleotide gated potassium channel 1): score 0.44; CTD; 1 papers
- GLUL: score 0.43; GENOMICS_ENGLAND; 1 papers
- KCNA2: score 0.43; CTD; 1 papers
- KCNJ11: score 0.43; CTD; 1 papers
- POLG: score 0.43; CTD; 2 papers
- SMC1A: score 0.42; GENOMICS_ENGLAND; 1 papers
- ABAT: score 0.41; CTD; 1 papers
- CHAT: score 0.41; CTD; 1 papers
- GNB1: score 0.41; GENOMICS_ENGLAND; 1 papers
- NOTCH3 (notch receptor 3): score 0.41; GENOMICS_ENGLAND; 1 papers
- PRKCD: score 0.41; CTD; 1 papers
- TCF4: score 0.41; CTD; 1 papers
- CUL4B: score 0.41; GENOMICS_ENGLAND; 1 papers
- MPDZ: score 0.41; CTD; 1 papers
- AP4S1: score 0.41; GENOMICS_ENGLAND; 1 papers
- PNKP: score 0.41; CTD; 1 papers
- DLL1: score 0.41; GENOMICS_ENGLAND; 1 papers
- CNNM2: score 0.41; CTD; 1 papers
- PIGM: score 0.41; CTD; 1 papers
- ACAT1: score 0.40; CTD; 1 papers
- ALAD: score 0.40; CTD; 1 papers
- APOE (apolipoprotein E): score 0.40; CTD; 1 papers
- ATP7A: score 0.40; CTD; 1 papers
- CACNA1B: score 0.40; GENOMICS_ENGLAND; 2 papers
- COL4A1: score 0.40; GENOMICS_ENGLAND; 1 papers
- CYP27A1: score 0.40; GENOMICS_ENGLAND; 1 papers
- DBT: score 0.40; GENOMICS_ENGLAND; 1 papers
- DHPS: score 0.40; GENOMICS_ENGLAND; 1 papers
- ATN1: score 0.40; GENOMICS_ENGLAND; 1 papers
- FKTN: score 0.40; GENOMICS_ENGLAND; 1 papers
- FOLR1: score 0.40; GENOMICS_ENGLAND; 1 papers
- FUCA1: score 0.40; GENOMICS_ENGLAND; 1 papers
- FUT8: score 0.40; GENOMICS_ENGLAND; 1 papers
- GALC: score 0.40; GENOMICS_ENGLAND; 1 papers
- GBA1: score 0.40; GENOMICS_ENGLAND; 1 papers
- GCH1: score 0.40; GENOMICS_ENGLAND; 1 papers
- GLDC: score 0.40; GENOMICS_ENGLAND; 1 papers
- GM2A: score 0.40; GENOMICS_ENGLAND; 1 papers
- IL1B: score 0.40; CTD; 1 papers
- IL6 (interleukin 6): score 0.40; CTD; 1 papers
- INS: score 0.40; CTD; 2 papers
- AFF3: score 0.40; GENOMICS_ENGLAND; 1 papers
- MTR: score 0.40; GENOMICS_ENGLAND; 1 papers
- NAGA: score 0.40; GENOMICS_ENGLAND; 1 papers
- NPY: score 0.40; CTD; 3 papers
- POMC: score 0.40; CTD; 6 papers
- PPP2CA: score 0.40; GENOMICS_ENGLAND; 1 papers
- PVALB: score 0.40; CTD; 1 papers
- SGSH (N-sulfoglucosamine sulfohydrolase): score 0.40; GENOMICS_ENGLAND; 1 papers
- DEGS1: score 0.40; GENOMICS_ENGLAND; 1 papers
- DPM2: score 0.40; GENOMICS_ENGLAND; 1 papers
- MPDU1: score 0.40; GENOMICS_ENGLAND; 1 papers
- TSFM: score 0.40; GENOMICS_ENGLAND; 1 papers
- APC2: score 0.40; GENOMICS_ENGLAND; 1 papers
- SLC35A1: score 0.40; GENOMICS_ENGLAND; 1 papers
- TREX1: score 0.40; GENOMICS_ENGLAND; 1 papers
- ZNF292 (zinc finger protein 292): score 0.40; GENOMICS_ENGLAND; 1 papers
- RHOBTB2: score 0.40; GENOMICS_ENGLAND; 1 papers
- PACS2: score 0.40; GENOMICS_ENGLAND; 1 papers
- MACF1: score 0.40; GENOMICS_ENGLAND; 2 papers
- SAMHD1: score 0.40; GENOMICS_ENGLAND; 1 papers
- FBXL4: score 0.40; GENOMICS_ENGLAND; 1 papers
- NBEA: score 0.40; GENOMICS_ENGLAND; 1 papers
- RRM2B: score 0.40; GENOMICS_ENGLAND; 1 papers
- KCNK4: score 0.40; GENOMICS_ENGLAND; 1 papers
- PIGP: score 0.40; GENOMICS_ENGLAND; 1 papers
- ACTL6B: score 0.40; GENOMICS_ENGLAND; 1 papers
- TUBA8: score 0.40; GENOMICS_ENGLAND; 1 papers
- P4HTM: score 0.40; GENOMICS_ENGLAND; 2 papers
- TMEM70: score 0.40; GENOMICS_ENGLAND; 1 papers
- SLC12A5: score 0.40; CTD; 1 papers
- HACE1: score 0.40; GENOMICS_ENGLAND; 1 papers
- IFIH1: score 0.40; GENOMICS_ENGLAND; 1 papers
- FKRP: score 0.40; GENOMICS_ENGLAND; 1 papers
- FA2H: score 0.40; GENOMICS_ENGLAND; 1 papers
- TRPM3: score 0.40; GENOMICS_ENGLAND; 2 papers
- CLPB (ClpB family mitochondrial disaggregase): score 0.40; GENOMICS_ENGLAND; 1 papers
- TRIM8: score 0.40; GENOMICS_ENGLAND; 1 papers
- ALKBH8: score 0.40; GENOMICS_ENGLAND; 1 papers
- TBCK: score 0.40; GENOMICS_ENGLAND; 1 papers
- TBC1D20 (TBC1 domain family member 20): score 0.40; GENOMICS_ENGLAND; 1 papers
- FCSK: score 0.40; GENOMICS_ENGLAND; 1 papers
- PHACTR1: score 0.40; GENOMICS_ENGLAND; 1 papers
- PET100: score 0.40; GENOMICS_ENGLAND; 1 papers
- CNR1: score 0.37; CTD; 1 papers
- CAT (catalase): score 0.36; CTD; 3 papers
- GRIA2: score 0.36; GENOMICS_ENGLAND; 1 papers
- PTGS2: score 0.36; CTD; 1 papers
- SST (somatostatin): score 0.36; CTD; 3 papers
- NGF: score 0.35; CTD; 1 papers
- BCHE (butyrylcholinesterase): score 0.34; CTD; 3 papers
- GAD2: score 0.34; CTD; 2 papers
- NOS1: score 0.34; CTD; 1 papers
- ACHE: score 0.33; CTD; 2 papers
- ABCC2: score 0.33; CTD; 1 papers
- SIGMAR1: score 0.33; CTD; 1 papers
- CRH (corticotropin releasing hormone): score 0.32; CTD; 6 papers
- FOS: score 0.32; CTD; 4 papers
- HTR1A: score 0.32; CTD; 3 papers
- LEP: score 0.32; CTD; 1 papers
- MT3: score 0.32; CTD; 1 papers
- NOS2: score 0.32; CTD; 1 papers
- PDYN: score 0.32; CTD; 1 papers
- REST: score 0.32; CTD; 1 papers
- SLC1A1: score 0.32; CTD; 1 papers
- SLC8A1: score 0.32; CTD; 1 papers
- RBFOX1: score 0.32; CTD; 1 papers
- ADORA2A: score 0.31; CTD; 1 papers
- AGT: score 0.31; CTD; 1 papers
- ATP1A1: score 0.31; GENOMICS_ENGLAND; 1 papers
- CCK: score 0.31; CTD; 1 papers
- CSNK2A1: score 0.31; GENOMICS_ENGLAND; 1 papers
- DRD1: score 0.31; CTD; 2 papers
- DRD2: score 0.31; CTD; 3 papers
- FGF2: score 0.31; CTD; 1 papers
- GLB1 (galactosidase beta 1): score 0.31; GENOMICS_ENGLAND; 1 papers
- GRIK1: score 0.31; CTD; 1 papers
- NGFR: score 0.31; CTD; 1 papers
- OPRM1: score 0.31; CTD; 2 papers
- PAM (peptidylglycine alpha-amidating monooxygenase): score 0.31; CTD; 1 papers
- SLC6A1: score 0.31; CTD; 1 papers
- SLC8A3: score 0.31; CTD; 1 papers
- SOD2: score 0.31; CTD; 1 papers
- TRH: score 0.31; CTD; 2 papers
- PUM1: score 0.31; GENOMICS_ENGLAND; 1 papers
- KATNB1: score 0.31; GENOMICS_ENGLAND; 1 papers
- OXR1: score 0.31; GENOMICS_ENGLAND; 0 papers
- NARS2: score 0.31; GENOMICS_ENGLAND; 1 papers
- KAT8: score 0.31; GENOMICS_ENGLAND; 1 papers
- ADCYAP1: score 0.30; CTD; 1 papers
- ADRA1B: score 0.30; CTD; 1 papers
- APEX1: score 0.30; CTD; 1 papers
- CACNA1E: score 0.30; GENOMICS_ENGLAND; 1 papers
- CDK8: score 0.30; GENOMICS_ENGLAND; 1 papers
- CHRM1: score 0.30; CTD; 5 papers
- CHRNA3 (cholinergic receptor nicotinic alpha 3 subunit): score 0.30; CTD; 1 papers
- CHRNA5: score 0.30; CTD; 2 papers
- CHRNB4: score 0.30; CTD; 2 papers
- AP2M1 (adaptor related protein complex 2 subunit mu 1): score 0.30; GENOMICS_ENGLAND; 1 papers
- CLU: score 0.30; CTD; 1 papers
- CYP11A1: score 0.30; CTD; 1 papers
- DRD3: score 0.30; CTD; 1 papers
- FAAH: score 0.30; CTD; 1 papers
- FDFT1: score 0.30; GENOMICS_ENGLAND; 1 papers
- FH: score 0.30; GENOMICS_ENGLAND; 1 papers
- GABRA5: score 0.30; CTD; 1 papers
- GNB3: score 0.30; CTD; 1 papers
- GOT2: score 0.30; GENOMICS_ENGLAND; 1 papers
- HEXB: score 0.30; GENOMICS_ENGLAND; 1 papers
- HTR1B: score 0.30; CTD; 1 papers
- IFNB1 (interferon beta 1): score 0.30; CTD; 1 papers
- IMPA1: score 0.30; CTD; 1 papers
- KARS1: score 0.30; GENOMICS_ENGLAND; 2 papers
- LSS: score 0.30; GENOMICS_ENGLAND; 1 papers
- NSF: score 0.30; GENOMICS_ENGLAND; 1 papers
- OPRK1: score 0.30; CTD; 2 papers
- OXT: score 0.30; CTD; 6 papers
- PCYT2: score 0.30; GENOMICS_ENGLAND; 2 papers
- RALA: score 0.30; GENOMICS_ENGLAND; 1 papers
- RARS1: score 0.30; GENOMICS_ENGLAND; 1 papers
- SLC6A2: score 0.30; CTD; 1 papers
- SSTR2: score 0.30; CTD; 1 papers
- VAMP2: score 0.30; GENOMICS_ENGLAND; 1 papers
- SYN2 (synapsin II): score 0.30; CTD; 1 papers
- UGP2: score 0.30; GENOMICS_ENGLAND; 1 papers
- ZNF142: score 0.30; GENOMICS_ENGLAND; 1 papers
- SLC30A1: score 0.30; CTD; 1 papers
- TRRAP: score 0.30; GENOMICS_ENGLAND; 2 papers
- EIF3F: score 0.30; GENOMICS_ENGLAND; 1 papers
- NRP2: score 0.30; CTD; 1 papers
- SLC5A6: score 0.30; GENOMICS_ENGLAND; 1 papers
- AP3D1: score 0.30; GENOMICS_ENGLAND; 1 papers
- GTF3C3: score 0.30; GENOMICS_ENGLAND; 1 papers
- PIGB: score 0.30; GENOMICS_ENGLAND; 1 papers
- HNRNPR: score 0.30; GENOMICS_ENGLAND; 1 papers
- KPTN: score 0.30; GENOMICS_ENGLAND; 1 papers
- RNF13: score 0.30; GENOMICS_ENGLAND; 1 papers
- WDR37: score 0.30; GENOMICS_ENGLAND; 1 papers
- CUX2: score 0.30; GENOMICS_ENGLAND; 1 papers
- TANC2 (tetratricopeptide repeat, ankyrin repeat and coiled-coil containing 2): score 0.30; GENOMICS_ENGLAND; 1 papers
- TMX2: score 0.30; GENOMICS_ENGLAND; 1 papers
- TRAPPC4: score 0.30; GENOMICS_ENGLAND; 1 papers
- GHRL: score 0.30; CTD; 1 papers
- KDM3B: score 0.30; GENOMICS_ENGLAND; 1 papers
- GTPBP2: score 0.30; GENOMICS_ENGLAND; 1 papers
- PLPPR1: score 0.30; CTD; 1 papers
- ADPRS: score 0.30; GENOMICS_ENGLAND; 1 papers
- KMT2E: score 0.30; GENOMICS_ENGLAND; 1 papers
- SLC17A7: score 0.30; CTD; 1 papers
- ZMIZ1: score 0.30; GENOMICS_ENGLAND; 1 papers
- MIB1: score 0.30; CTD; 1 papers
- LNPK: score 0.30; GENOMICS_ENGLAND; 1 papers
- SNX27: score 0.30; GENOMICS_ENGLAND; 1 papers
- BLTP1: score 0.30; GENOMICS_ENGLAND; 1 papers
- NTNG2: score 0.30; GENOMICS_ENGLAND; 1 papers
- TSEN15: score 0.30; GENOMICS_ENGLAND; 1 papers
- MED12L: score 0.30; GENOMICS_ENGLAND; 1 papers
- PIGU: score 0.30; GENOMICS_ENGLAND; 1 papers
- SCAMP5: score 0.30; GENOMICS_ENGLAND; 1 papers
- TET3: score 0.30; GENOMICS_ENGLAND; 0 papers
